PMC5341823-oncotarget-07-66595-s003.docx-0-DM CROM DMPK
Homo sapiens, Enrichr library Rummagene kinases

Study: PMC5341823
Set type: gene sets mined from supplementary tables of open-access papers
Resource: https://rummagene.com/

Genes (14):
- RPL26L1 (ribosomal protein L26 like 1)
- UBA52 (ubiquitin A-52 residue ribosomal protein fusion product 1)
- RPL28 (ribosomal protein L28)
- RPL36 (ribosomal protein L36)
- RPL34 (ribosomal protein L34)
- RPL23 (ribosomal protein L23)
- RPL39 (ribosomal protein L39)
- RPL38 (ribosomal protein L38)
- RPL29 (ribosomal protein L29)
- RPL37 (ribosomal protein L37)
- RPL32 (ribosomal protein L32)
- RPL26 (ribosomal protein L26)
- RPL27 (ribosomal protein L27)
- RPL24 (ribosomal protein L24)
